# pentosyltransferase activity

Organism: Schizosaccharomyces pombe
Source: Gene Ontology annotations
Aspect: molecular function
Evidence codes: IBA biological aspect of ancestor; IEA electronic annotation; IMP mutant phenotype

Catalysis of the transfer of a pentosyl group from one compound (donor) to another (acceptor).

Genes annotated directly (6):
- thi2 (thiamine thiazole synthase): enables, IEA
- his4 (imidazoleglycerol-phosphate synthase): enables, IEA
- apt1 (adenine phosphoribosyltransferase): enables, IMP PMID:14008
- mta1 (S-methyl-5-thioadenosine phosphorylase): enables, IEA
- rit1 (initiator methionine tRNA 2'-O-ribosyl phosphate transferase): enables, IBA
- hpt1 (xanthine phosphoribosyltransferase): enables, IMP PMID:14008

Further genes annotated to more specific terms (12):
uck2, SPOM_SPAC1805.16C, SPOM_SPCC191.05C, qtr1, his1, urk1, SPOM_SPAC1B3.01C, trp4, ade4, qtr2, ura5, urg2

Identifier: GO:0016763
Synonyms: transferase activity, transferring pentosyl groups
Parent terms: is a glycosyltransferase activity
Child terms with annotated genes: imidazoleglycerol-phosphate synthase activity (1); ATP phosphoribosyltransferase activity (1); amidophosphoribosyltransferase activity (1); anthranilate phosphoribosyltransferase activity (1); orotate phosphoribosyltransferase activity (1); purine-nucleoside phosphorylase activity (2); uracil phosphoribosyltransferase activity (4); tRNA-guanosine(34) queuine transglycosylase activity (2); tRNA adenosine(64)-2'-O-ribosylphosphate transferase activity (1); nucleoside deoxyribosyltransferase activity (1); purine phosphoribosyltransferase activity (2); cysteine-dependent adenosine diphosphate thiazole synthase activity (1)
